Phenotype: persistent ductus caroticus
Species: Mus musculus
Database: Mouse Genome Informatics, Mammalian Phenotype annotations of single-gene genotypes
Description: uni- or bilateral persistence of the segment of dorsal aorta located between the third (III) and fourth (IV) aortic arches, which normally regresses early in development; persistence of ductus caroticus with regression of third arch or fourth arch causes the internal and external carotid arteries to arise from the aortic arch on the left side
Identifier: MP:0012310
Synonyms: persistent carotid duct
Parent terms: is a abnormal aortic arch and aortic arch branch attachment; is a abnormal ductus caroticus morphology

Genes whose perturbation gives this phenotype (2):
- Ece1 (endothelin converting enzyme 1): Ece1<tm1Reh>/Ece1<tm1Reh> PMID:9649553
- Vegfa (vascular endothelial growth factor A): Vegfa<tm1Pec>/Vegfa<tm1Pec> PMID:12539040
